Set: PADI4 21655091 ChIP-ChIP MCF-7 Human
Species: Homo sapiens
Database: Enrichr library ChEA 2022
Study: PMID:21655091
Set type: target genes near binding peaks of a transcription factor in ChIP experiments
Resource: https://maayanlab.cloud/chea3/

Genes (857):
APEX1, ACTR1A, DNAAF19, RAD50, SSBP2, UBR2, MT2A, COX7A2, FYTTD1, TMEM205, GDPD1, YES1, PLEKHG2, SLC37A2, ZBTB22, PAN2, GPN1, TMPRSS3, PFKFB1, CHD6, NPHP3, FANCM, OR4F6, FIZ1, AASDHPPT,
SART3, ANG, SUDS3, SCFD2, WNT2B, NEDD4L, HPS5, RBM15, EDEM3, LINS1, SNRPD2, STC2, XPNPEP3, NFYC, VPS45, RPL7L1, UQCRQ, ZDHHC5, KCMF1, GLRX, HMBOX1, AIFM1, AKT1S1, ANAPC13, NFKBIZ,
ALOXE3, ZMYND8, VWA3B, S100PBP, PTGER4, GCKR, PSMB5, GDAP2, TNFRSF19, ODAM, GSTA5, DOK5, OR4C3, COX6C, CPOX, DIDO1, UBQLN1, STK17B, CDC123, DENR, CPS1, DSE, HIPK1, TUBA1A, PRR3,
ZC3H7A, LIMS3, DUS4L, ANKRD13A, SLC13A4, GPHRB, RAB11A, IDH3B, AIDA, PHF12, SLC25A3, METTL1, DZIP3, VPS52, AATF, MPZL3, CACNA1C, DMXL2, UQCRB, RBM25, UBXN4, TARBP2, CHAC2, SERINC3, RPS16,
WFDC2, DHX57, ARID4A, FTSJ1, SYMPK, MAGI3, DDIT3, TMEM67, WDR46, DUT, NXNL2, NEURL2, PNRC2, PNN, PEX5, DPH3, TSLIG1, RPS17, TTC14, VPS13B, RIOK2, EFCAB3, GINS1, KRAS, AAMP,
GREB1, XRCC5, AADAC, FILIP1, WTAP, RNF2, ZNF763, ASAH1, MRPL50, TAX1BP1, ACO2, USP32, OXR1, RNF128, GOSR1, TP53RK, CAB39L, NUFIP2, CLN3, CACYBP, FASTKD1, HNRNPL, MAT2A, MAGEA2, GOLGA5,
PHF5A, TMEM63A, NUP205, CLINT1, TXNDC12, REG4, PA2G4, ZCWPW1, FTSJ3, ADAR, CRISP3, HMGCR, RNF121, KLK13, CFDP1, GABPA, C2CD3, THAP9, AHI1, KCNJ1, FOXN3, MCC, FAM86B1, GLYATL2, ARF3,
MEIS1, IL36R, PERP, SP3, PPAT, HMMR, RRS1, FAM53B, CALM2, AURKA, ZBTB12, HGD, LIN52, C1D, NTNG1, CALCOCO1, CDC42SE1, OR4F3, FTO, SPHK2, PRMT5, POLG2, CHD8, MCEE, ZC3H3,
SALL4, PEX11B, TIGD2, PDCD11, FAM47A, MICA, GKAP1, INTS9, BTG2, IVNS1ABP, SMG7, QPCT, DPAGT1, CEP152, ATP6V1A, GSK3B, RAB2B, EPM2AIP1, PDCD10, FOXA1, SACM1L, DDX23, KIF20B, PHF14, RAPGEF6,
RPS27A, KNTC1, NUP155, TMEM125, NUCKS1, NKIRAS1, BLVRA, TRERF1, ZDHHC12, COG5, POLR2A, ZNF687, PHC1, SORL1, SHMT2, GOLIM4, VEZF1, DIP2C, LARP7, IFT70B, UBE2Q1, USP9X, BCL11B, TTC21B, HSPA1B,
CD7, WDR20, PLCXD2, NBR1, USP38, RPL27A, SPSB4, HIBCH, FREM2, EIF3E, IK, TRIM37, STS, SPAG9, INTS12, DDIT4, THAP2, NCOA3, NOL11, PRKAG1, ZDHHC23, SF3B5, GFPT1, RANBP3L, WBP11,
EIF2B5, FAM43A, USP21, CREB3, RNF11, RRM2, STAMBPL1, PDE4DIP, LAPTM4A, ZNF300, ARHGAP11B, KLHL28, KCTD10, ALDH6A1, FARP2, SPRED2, TUBGCP5, NAPG, PTGES3, IFT74, TSGA10, RNF43, PPRC1, HDAC6, KIAA0232,
KLHL20, SEPSECS, KAZALD1, TNIK, FBXO33, PEX13, HSCB, UBA1, RACGAP1, COX7A2L, INPP4A, SDHD, WDR4, ACSS3, GMPR2, TOB1, LSR, IDE, STK11IP, TMEM121, ZSCAN2, ZNF706, CSDE1, SMC3, BRCA1,
EXOSC7, RNFT2, AKAP13, RHEB, DNAJB11, TMOD4, UFM1, GJA5, BLNK, METTL4, OR6C65, ACAD9, VAMP3, BMP7, CLDN4, ATAD2, NUP153, PAPOLG, PGGT1B, GSPT1, LIN7A, POLR1A, LPIN3, RAPGEF3, HBP1,
WBP4, TMPO, TMEM80, CHM, STK36, UGT2B15, NAP1L1, IFT80, SCYL3, ZC3H13, ADD3, USP5, BAZ2A, LCP1, FAF2, PPWD1, UTP3, CCDC47, MED20, MRPL2, CKS1B, DEFB115, PTDSS1, TRIM62, WSB2,
SERPINI1, HMGCS2, HCN3, CPB2, KRR1, CHD3, SLC25A46, DAZAP2, MBOAT7, CCDC85B, MLH1, CHIA, DRD3, ORMDL2, SIRAL1, AHR, CIC, CPNE1, PSME3, TMEM128, MYC, SMARCAL1, OS9, NUMA1, TAF15,
INTS4, YPEL5, PES1, OAS3, PSMA1, TRIAP1, ERGIC2, RETSAT, RABIF, UBE2W, RBM34, ALS2, BRD8, PIK3R3, WDR5B, CISD1, DDX42, MAD2L1BP, RHOBTB3, ENSA, SCARB2, ZNF613, TNR, COQ5, IGFN1,
FRG1, SP1, YIPF5, AP1S2, TOP3A, SIX1, SNX33, INVS, FKBP3, DKK1, ZNF384, SPRR2D, PQBP1, SMPD4, TRMT5, IFT20, EEF2, ATF7, TGIF1, OR4F21, FOSL2, GTF2F2, TNFAIP1, NFKBIA, CDK5,
PFAS, NFE2L1, SKP2, STXBP4, MBNL1, ZNF449, MZF1, ZNF576, NR4A3, OSTF1, HSPH1, ZNF566, LEO1, PPM1B, MRPL33, TRIM24, MYADM, ISY1, USP15, GPR108, FKBP14, HNRNPA1, PTGS2, SLC26A7, IWS1,
EEPD1, AZIN1, RPL28, CLDND1, ENY2, NBPF10, ESR1, TMEM65, PDE4D, LTA4H, CCDC90B, VEZT, CYB5D1, NUDT16, DOCK4, TRIM39, ZNF250, CDC7, STK40, TANK, CHD4, CORO1C, ZNF646, TYW3, NOL8,
RAB3C, TMEM14B, EPHB3, CNOT2, SLC25A32, SLC45A2, CA5B, PARK7, NHLRC3, UBL3, ZNF79, BSDC1, POLR3F, SPC25, RSRC2, RBBP5, CCDC59, PI4KB, SEC24B, POLQ, ALDH3B2, RRM2B, DYRK2, LYSMD4, SNAPC1,
TMEM59, CROT, CSNK1G3, SOCS5, SNRPD3, RALBP1, SNRPA, HTN3, NEDD9, MAN2A2, NOS1AP, TUBGCP6, MMP16, AGPAT1, BRD2, PEF1, PCDHGA5, ANKRD42, PXMP2, ZFP30, CLPTM1, CSAD, PWP1, TRIM41, AP4B1,
TMTC2, NUDT5, MTMR11, SPANXC, PIP5K1A, MAGEH1, MKLN1, HOXC12, NDUFV1, SF1, LEKR1, SIAE, FLG2, FIBP, XG, PPP1R10, DAPK3, TIMM8B, EIF2S1, CDC25B, PPP1R11, UAP1, RAB13, MTMR4, BCL2L12,
POLR1C, NUF2, ATG3, NXF2B, CCDC51, BASP1, ZCCHC9, DEFB103A, ZFYVE1, HNRNPC, SRP54, ING4, ZFP91, JAKMIP2, SLC26A5, TFAM, RPS8, KBTBD8, TMED1, HSP90B1, PRPF4, FRY, EXOSC5, SMG5, NOTCH2,
PIGF, ZC3H10, ELF5, HIGD2A, N4BP2L2, GAN, XCL2, KIAA1143, HCCS, AFP, ABCA4, PKN2, FBXW11, DEDD, RFT1, NDUFB6, PTMA, GNS, DDX49, PLD1, POGK, HNRNPA2B1, TSEN15, ERCC4, AP2M1,
TARP, ARMC1, RNF139, NDUFS1, PSMD3, WWP1, PPM1D, PPFIBP1, EHMT2, ZFAND3, PARP8, XRRA1, PLOD3, FAM110B, CCNH, RPIA, MADD, HACL1, TSPAN31, ISCA2, CEP350, PIGM, SLC25A19, ZNF284, PSMA2,
ARHGAP11A, KCNV1, CCNG2, RECQL5, UBE2M, SNAPC5, DTWD1, LMCD1, NFS1, C2CD2L, CXCL9, ZNF830, DDX5, AK2, HSPA8, TUT1, DPH2, EEF1A1, ZBTB4, ADPGK, SPANXB1, DRC5, PRDX1, KBTBD6, MPZL2,
SOCS4, CCDC146, PSG5, LCA5, MRPL24, NRAS, ENOX2, PEX16, ANKRA2, ARHGAP24, ARSK, ANKRD12, WDR73, RAD51AP1, PDIK1L, MRPL49, FGFR1OP2, UBE2N, QPCTL, HMGN4, SHQ1, LSG1, UBE2D3, TMEM208, ENPP4,
STARD13, BZW1, SENP1, TRAPPC2, SIN3A, SYVN1, ARHGAP5, ZNF260, RCN2, LRCH1, PSMC5, OLFML3, BCAS1, CLTC, MITF, DHRS4, MYT1, OR8B12, FDXR, HNRNPK, RPL9, WASF3, SLC35A4, EIF4A2, CALD1,
CCDC149, EPB41L1, LIMK2, USP50, ATRIP, MARK2, KCNT2, EHBP1, FAF1, PTCH1, LIG1, GOLGB1, RASSF3, CXCR5, RAB10, PGM2L1, RNF5, TRPM7, SPNS1, MAPKAPK5, INO80B, CCNK, SGPL1, SETD1A, SERF1A,
CEP72, PPP1R12A, SERTAD4, OTUD6B, COX11, EDN1, ZFP36L1, ZNF432, WDR7, ZNF267, PLA2G4A, CDC50A, CITED2, MRPL13, RAB30, MTFR1, RMND5A, SETD2, THYN1, MOSPD2, GABPB1, HMGN2, KLHL5, ZHX3, VPS4B,
COPS7A, FANCD2, LCA5L, IFT172, ESF1, BANF1, PRCC, PDHA1, DHX38, FAM161A, UGT1A9, ST8SIA4, ENPP5, SPECC1, MBIP, KBTBD3, STK4, SUGT1, MAST2, FBXO36, CENPO, TMTC3, SLC7A4, EXOC6, POLR3GL,
POLD4, OR52B4, TMEM69, TEX10, THBS3, DGUOK, TBK1, UBE4A, GLIPR1, EAF2, RABGAP1L, NLRP11, SLC3A2, BCAS3, CALM3, ACADS, LYRM7, KRTAP23-1, BRIP1, NEK1, MRPL46, EAF1, EIF3B, CRYZL1, SQLE,
AGBL5, UEVLD, PPHLN1, PSMA3, CSTF1, BAGE, RNF6, PPME1, APLP2, UXT, TBC1D19, SHC1, IL20, OPA1, ARHGEF6, SH2D4A, ALG10B, TNRC6B, PLEKHG3, EIF2A, BLZF1, YY1AP1, SLC27A2, TSFM, WDR75,
POLR3B, DNAJC19, CAPRIN1, TIMELESS, EWSR1, FBXO38, LONP1
